# chromosome organization involved in meiotic cell cycle

Organism: Candida albicans SC5314
Source: Gene Ontology annotations
Aspect: biological process
Evidence codes: IBA biological aspect of ancestor

A process of chromosome organization that is involved in a meiotic cell cycle.

Genes annotated directly (3):
- DLH1 (recombinase): involved in, IBA
- RAD50 (MRX complex DNA-binding subunit): involved in, IBA
- RAD51 (recombinase): involved in, IBA

Further genes annotated to more specific terms (12):
CAALFM_C101180CA, CAALFM_C205900WA, CAALFM_C402820WA, CAALFM_C406150CA, CAALFM_CR02680WA, CDC5, CSM1, KAR3, NUF2, PDS5, STU2, YCS4

Identifier: GO:0070192
Synonyms: chromosome organisation involved in meiosis; meiotic chromosome organization
Parent terms: is a chromosome organization; is a meiotic cell cycle process
Child terms with annotated genes: homologous chromosome pairing at meiosis (4); synaptonemal complex assembly (1); meiotic chromosome condensation (1); meiotic sister chromatid segregation (2); meiotic centromere clustering (5)
